# 7BS orphan methyltransferases

Organism: Homo sapiens
Source: HGNC gene groups

Members (9):
- METTL24 (methyltransferase like 24)
- METTL17 (methyltransferase like 17)
- METTL26 (methyltransferase like 26)
- FASN (fatty acid synthase)
- METTL25B (methyltransferase like 25B)
- CIAPIN1 (cytokine induced apoptosis inhibitor 1)
- GSTCD (glutathione S-transferase C-terminal domain containing)
- METTL25 (methyltransferase like 25)
- METTL27 (methyltransferase like 27)

Identifier: HGNC group 2066
Parent terms: subgroup of Seven-beta-strand methyltransferase motif containing
